Organism: Homo sapiens
Source: Harmonizome dataset Pathway Commons Protein-Protein Interactions
Set type: interacting protein
Association: protein-protein associations from low-throughput or high-throughput protein-protein interaction data
Measurement: association by data aggregation

Genes (25):
- BLM (BLM RecQ like helicase)
- CENPS (centromere protein S)
- ERCC6L (ERCC excision repair 6 like DNA helicase)
- FANCA (FA complementation group A)
- FANCF (FA complementation group F)
- FANCM (FA complementation group M)
- HNF4A (hepatocyte nuclear factor 4 alpha)
- HSPA13 (heat shock protein family A (Hsp70) member 13)
- NDUFAF7 (NADH:ubiquinone oxidoreductase complex assembly factor 7)
- NR1H2 (nuclear receptor subfamily 1 group H member 2)
- PFDN1 (prefoldin subunit 1)
- PGAM5 (PGAM family member 5, mitochondrial serine/threonine protein phosphatase)
- PLK1 (polo like kinase 1)
- POLR1A (RNA polymerase I subunit A)
- POLR1B (RNA polymerase I subunit B)
- RIF1 (replication timing regulatory factor 1)
- RMI2 (RecQ mediated genome instability 2)
- RPA1 (replication protein A1)
- RPA2 (replication protein A2)
- RPA3 (replication protein A3)
- SSBP1 (single stranded DNA binding protein 1)
- TOP3A (DNA topoisomerase III alpha)
- TOPBP1 (DNA topoisomerase II binding protein 1)
- UBC (ubiquitin C)
- UBE3A (ubiquitin protein ligase E3A)

Set: RMI1
RecQ mediated genome instability 1. RMI1 is a component of protein complexes that limit DNA crossover formation via the dissolution of double Holliday junctions (Raynard et al., 2006 [PubMed 16595695]).[supplied by OMIM, Mar 2008] (NCBI Entrez Gene Database, 80010)
Link: http://www.ncbi.nlm.nih.gov/gene/80010
